Organism: Caenorhabditis elegans
Source: Alliance of Genome Resources disease annotations
Evidence codes: IEA electronic annotation

Associated genes (1):
- hpo-31 (CCA tRNA nucleotidyltransferase 1, mitochondrial): implicated via orthology, IEA based on CCA1 (Sce), TRNT1 (Hsa), trnt1 (Dre)

Disease: sideroblastic anemia with B-cell immunodeficiency, periodic fevers, and developmental delay
A sideroblastic anemia characterized by onset of severe sideroblastic anemia in the neonatal period or infancy, has material basis in autosomal recessive inheritance of homozygous or compound heterozygous mutation in the TRNT1 gene on chromosome 3p26.
Identifier: DOID:0080209
Synonyms: SIFD
Parent terms: is a autosomal recessive disease; is a primary immunodeficiency disease; is a sideroblastic anemia; is a Fever; is a Developmental Disabilities
